OKAJIMA
Homo sapiens, Harmonizome dataset Klijn et al., Nat. Biotechnol., 2015 Cell Line Gene Expression Profiles

cell line derived from stomach (Klijn et al., Nat. Biotechnol., 2015)

Set type: cell line
Association: gene-cell line associations by differential expression of gene across cell lines
Measurement: gene expression by RNA-seq

High expression (1084):
GATAD1, LOC100294145, AKAP19, MTERF1, AKAP9, PEX1, ANKIB1, RBM48, FAM133B, CYP51A1, CYP51A1-AS1, MGC16142, SLC25A5-AS1, FAM135A, SLC25A5, RPL39, XIAP, COX16, KIF9, SCML1, FRK, THOC2, NKRF, TTC32, SYNJ2BP-COX16,
SLC30A5, SDC1, AP2B1, CDK6, DYNLT3, USP54, MIR4653, SNHG10, KRIT1, LOC100131373, ST7-OT4, EIF4E, FMR1-AS1, SNHG3, RAD54B, CAPZA2, ZBTB33, SLC25A14, SERPINB6, KIAA1191, NUS1, CDKN2AIP, TCAIM, RARS2, RBMX2,
MAK, GMDS, MMGT1, AIFM1, PLPP2, GLIPR1L1, TNFRSF11A, POC1B, MCTS1, NKAP, DNAJC12, PAPOLA, TTC39B, STAG2, FUCA2, KGD4, GLIPR1, DNAAF4, SAT1, USP14, FYRD1, STEEP1, LOC100507316, SLC35D2, MSL3,
TMLHE, PIGA, SLC9A1, DENND6A, DANCR, APPL2, HLA-DMB, CHMP2B, TRAPPC13, RBIS, ST7-AS1, METTL2B, LYPLA1, TCP1, EEF1A1, C9orf152, ZNF674-AS1, NKAPP1, GSKIP, OVOL3, CDC42, OSBPL8, MRPS33, NSDHL, CLIC1,
PIK3R1, MIR630, POC1B-GALNT4, FMO5, SNORD98, MCU, ZNF57, ARL9, ZNF75D, MET, SSBP1, GALNT4, PLAC8L1, PAXIP1-DT, ZDHHC3, PRR15L, BRCC3, ASAH2B, CD99P1, VCF2, TM9SF3, PIGW, KRR1, SCAMP1-AS1, C1GALT1C1,
TRMT11, PSME3, SLC10A5, KIF5B, ZNF69, ZNG1F, VMA21, RBBP7, FANK1, RDH12, CTPS2, MCUR1, CAPS2, TRNP1, C12orf75, ING2, PHF20L1, MYOM1, PAQR8, STEAP1, FMR1, TES, MTFR1, H2BC13, SLC9A6,
TGS1, HDAC1, MRPL18, S100A6, POP1, PSMD1, ARHGAP12, RPP38-DT, TJP3, ECHDC1, XPNPEP1, NSUN3, MICU1, LOC286190, RPS26, TEFM, ATG2B, PEX2, TSPAN3, SERPINB1, ARRDC3-AS1, ZFAND1, PABIR2, PPM1N, TMC5,
GPALPP1, RCC1, ADD3-AS1, OCRL, AMD1, LCOR, CDKL5, ZNF487, NT5DC1, NUDCD1, DENND1C, PEX7, UPF3B, CHST5, HPDL, MTRES1, LACTB2, THOC1, RTL8A, UBE2A, EOLA2, RAP2C, KANK3, SMIM11, CCNC,
HCCS, UNC5CL, PLS1, C1GALT1, PSMB1, RABL3, LOC100130987, VAMP7, PPIL6, CARMIL1, RPL22, HSP90AB3P, TMEM70, STAP2, RPS10-NUDT3, HMGA1P4, TWF1, NBR2, PEX3, SDHAF3, VPS29, MRPL22, CENPW, ZP3, NUP54,
PRKX, TSGA13, ANKMY2, MCTS2, WDR82, CHPT1, FUT2, SMPDL3A, PPID, RPEL1, PGRMC1, NDUFA1, NDUFAF4, ZNF706, SLC25A43, UQCR11, IL13RA1, COQ3, FAM47E, LOC100289361, LRRC1, ATG5, RWDD4, MTRF1L, TRAPPC2,
LYRM2, ENOX2, QRSL1, KYAT3, VBP1, ZFAS1, NDUFAF2, SNORA50C, ENY2, RWDD1, TRMT10C, PDZD8, MAGOH, SYCP3, SLC27A5, CIMIP7, RPL27, TRAK1, TAF15, FUNDC2, EXOSC8, PHF6, RPL10, NHP2, SYNCRIP,
TAF9, VILL, TMEM117, SMIM8, FA2H, GMEB1, RAB41, MXD3, SRPK1, TMA7, NOSTRIN, DLGAP1-AS2, FANCB, SMAGP, SNRPF, METTL25, IFNGR2, LPAR6, DECR1, SMPD2, BCAP31, OTUD6B, PAIP1, PRKAR2A, RAB9A,
MIR4657, ATP5MJ, CETN2, KITLG, IDE, RNF113A, RPS10, NOP10, DNAL1, CHP1, UQCC5, CNOT6, ZDHHC9, HIGD1A, LOC389906, LARS2, GEMIN8, IPMK, EOLA1, POLR2K, ZBTB35, OFD1, LOC100507258, ERH, IPO11,
SMAP1, TMEM187, JPX, CDC40, WWP1, ENC1, BCL6B, CMC4, MRPL54, TIMM13, ADD3, NSRP1, PRPS2, ADGRG4, ZBED3, LOC100128979, SFMBT1, ATP11C, RPS28, LINC01011, LMBRD1, ZBED1, SPRYD4, GSTA4, FMC1,
CCZ1, HIRA, ENO1-AS1, RDH11, AKAP1, STEAP2, LOC285819, EFCAB14-AS1, S100A10, ZNRD2-DT, SF3B5, DLEC1, COX11, ZNF565, MEX3D, CD24, RNASE4, KALRN, SYNJ2BP, XKR9, ZC3H12B, GRPEL2, AMN1, SLC35G1, RPL7L1,
SYAP1, SDHAF4, EIF3E, DPM3, GFM2, ACER2, PSEN1, SNORD25, RTN4IP1, SERPINE3, SP1, GSTCD, SH3D19, LSM7, C19orf73, BCL2L15, PRDM10-DT, RPL24, LOC728975, CALML4, NMNAT1, MIR4453, DPCD, C6orf120, TSTD3P,
SLAIN2, PM20D2, GTF2H3, ENOPH1, LOC100507217, KATNBL1P6, LOC730101, DHRSX, EYS, ATAT1, CHMP1B, MICA, LNX1, MYO6, MOB3B, SLIRP, PROX2, FNDC3A, ABRACL, FRRS1, TMEM54, ATE1, MTHFD2L, CLDND2, KIAA1143,
NPM1, SLC30A9, ZNG1E, ACSL5, TDG, TMEM62, LSM12, LARS1, PPA1, MRPL42, SPOPL, SLC35A3, MICOS10, C5orf34, CEACAM1, AK7, PRODH, SLC18A2, RHOA, LURAP1L, KLF3, HNRNPA1P10, NAA10, SNX11, ASIP,
PIGL, HYPK, FNDC8, UBE2K, NIPA2, ANG, LYRM1, ABCG2, RPF2, TXLNG, TOP6BL, UQCRBP1, TBL1X, LOC732360, MIR1227, DFFB, CDC14A, CATSPERD, SERAC1, HGD, FRAT2, HDAC2, SNORA20, HSPH1, C11orf71,
ILF3-DT, LOC100505771, LINC01311, ITGB3BP, POLR2E, RBM3, STK4-DT, H2AC20, LOC100506114, IL17RE, ATP5IF1, DYNLT1, GRTP1, MYCBP, KLF5, MARVELD2, RMND1, MTCP1, SREK1IP1, PRELID2, DEPTOR, TOM1L1, GPCPD1, GLYCTK, SEPSECS-DT,
GJA9-MYCBP, MRPL13, C9orf85, C3orf49, MIR632, SLC71A3P, HMGB3, CCNQ, PRELID1, RAD18, HTR2B, DDX52, MIR4453HG, APOO, SNHG21, MIR4720, SHLD2, CYP3A5, LOC100130856, EFTUD2, LOC401068, EBP, DNAJC16, GUF1, GAS2L3,
COX18, MRPL14, TMSB4X, PSMG4, PCNP, CDNF, ELOC, CEMIP2, BRCA1, APTR, LOC441242, LOC100507395, PHACTR2, HSD17B11, RAD17, UBE3D, TMEM97, C2orf72, LOC286437, SLC60A1, MARCHF5, CILK1, EIF5, SSR4, SLC11A2,
PFDN6, COA8, SLC25A32, NHSL1, METTL2A, MIR3614, TXNDC12, PPIL1, RELCH, TFB1M, SULT2B1, SLC25A6, ZNF830, APOL4, UBL4A, POLR1H, OAS1, MCM9, GK, COASY, IARS1, SNORD84, AQP6, LINC03040, MLX,
INSR, RPS18, NAT1, ETFA, KATNA1, MTM1, MGST2, ZNF524, NRDE2, AHCY, DLG3, ZNF670-ZNF695, KIF27, NDUFB1, UTP14A, CFAP126, UBXN2B, AHSA1, MRPL50, CHUK, POLR1C, KIAA1671, MRPL45P2, CENPQ, LYSET,
PET100, BTF3, FBXO38, LMO4, LRIG3, MTO1, TTC12, SH3BGRL2, SFT2D1, PMS2P4, YBEY, RPS3A, HDHD3, LOC643387, REPS2, ZNF449, GASK1B, ACYP1, DCUN1D3, FGFR4, TCTA, SMIM20, ACACA, WDR45B, GON7,
CCDC125, ACAT2, ECT2L, SLIRP-OT1, ALG14, ARFGEF3, CA13, APTX, UTP15, GPX2, DEPDC4, TMEM267, LLPH, TOMM70, FBXO9, NNT-AS1, TACC2, ALKBH2, LOC400590, DPY19L4, IDH3G, PSMB3, STN1, EIF1AX, LZTFL1,
TUBE1, SNORA50A, AFG1L, TIMM8B, OAZ1, TMEM50B, ZNF770, HPCA, LIPH, TSLIG3B, PHETA1, TCEANC, SHROOM3, PDHA1, SLC31A1, CDADC1, PLAAT3, DPY19L1P1, UBN2, CDC6, HYKK, PPIA, EIF1, AGMAT, ZNF77,
DNA2, GOSR1, TAF1L, CDS1, TSPAN15, CDK7, ZNF33B, B3GAT2, GTF2H5, SLC25A41, BICDL3P, MMS22L, EXOSC7, UBE2N, TOMM6, ZNF84, HMGCR, ST7L, SEC24B-AS1, ARHGAP26, TSLIG1, ZNF823, PNRC2, WDR11, LRIG1,
LOC401127, HEBP2, COPS5, C10orf95-AS1, DPH6, ZNHIT3, TPMT, ZFAT-AS1, ZNF410, MOSPD2, IKZF4, DHFR, MTMR1, RPL36, LINC01144, AREL1, TCF7L2, AZIN1, GTF2IRD2P1, LIAS, TMEM170A, EFCAB11, MAPK14, RAB11FIP4, TMEM218,
CA5BP1, MANEA, PDSS2, FUT4, HNRNPAB, RPGR, SELENOF, LRRC37A2, SPHK2, SLC44A1, SPCS1, COX7A1, MIEN1, UBE2V2, SOX4, GPAT2, SIM2, ERCC8, KLHL11, CISD1, BAG5, NOP16, TRMT10A, ATP5F1C, NSF,
RNF43, FAM162A, SSC4D, THSD1P1, CLUL1, PEX11G, SNORD24, NDUFS5, ETFDH, RPL7, FCGRT, FLVCR1-DT, LOC100129518, PPP1R10, NIPAL1, MBOAT1, MIR1244-2, IRAK4, CC2D2B, RLIG1, MTREX, UBE3C, CTH, SNORD58B, RAB25,
ATP5MC1, LOC730081, DIAPH2, MIR1279, C8orf44, ZNF252P-AS1, ZMPSTE24, MIX23, C15orf61, LCA5L, ST7-AS2, MIR2110, C15orf40, RPS6KA5, MRPS18A, RNA28S5, LTV1, RSPH1, LOC648771, WIPF2, CXADR, MINDY3, CLCN5, TRABD2A, LRRC57,
MTMR11, UQCRC2, LOC100507462, C10orf95, RAB11A, NOS3, DOCK6, MPC1, EBPL, IFITM1, FAM91A1, DPM1, HIGD2A, CISH, CFAP69, IFT56, FCF1, LOC100652894, MCMDC2, CIB1, FAM151B, TAS2R5, CMPK1, DCAF13, DTWD1,
PPM1L, NUDT3, SPATA7, DCPH1, VIL1, KAT5, NACA4P, RTCA-AS1, MAP3K5, EIF4A2, ATG9B, POLR2H, SMPDL3B, KDM7A-DT, MRPL42P5, CCDC59, TMEM33, YWHAZ, NDUFB9, EIF2B2, VRK1, HSDL2, EEPD1, EXOC6, NEK3,
NPM3, ATP7B, LOC407835, LOC100288842, TCEA1, RNF39, LOC100506804, NCBP1, RBM41, GLT8D1, ZDHHC6, TBC1D12, MTERF3, POMP, GDPD1, PBRM1, PHKA2, SLC25A33, ASCC1, CDHR5, CFDP1, DENND4C, PPA2, OARD1, UQCRB,
SLC39A9, RPS14, OCIAD2, LETMD1, NUP205, LOC100128416, ASF1A, YIPF6, PSAT1, LOC100272217, MYO19, ZNF557, ALG5, LINC01560, B3GNT1, FBL, PSMA4, RPL36A-HNRNPH2, MON1A, GMNN, SLC25A26, ASNS, LONRF3, MISP, BMS1P20,
OMA1, CD2AP, SINHCAF, RPP14, MIR3940, LGALS4, TMEM242, MIR573, TDP1, SLK, GTF2A1, LOC440300, STK26, COPS2, ANKS1A, KIF3B, CCT8, RSL24D1, PDE12, ABCB7, LOC100293704, UTP18, TMEM205, SS18L2, TRAPPC11,
TDP2, SCYL2, HYAL1, SNORA69, NUDT4B, ANKRD19P, SNX14, SEPSECS, BAMBI, PABPC3, TATDN1, IFT20, MTBP, MTHFD1L, GPR180, ABT1, SWSAP1, SRSF3, FNBP1L, DNAJC7, ZNF561, FNIP2, LOC100093631, PHKA2-AS1, PPP1R8,
TAF2, GRSF1, AURKC, BANF1, ACOT13, CFAP298, MOSPD1, PIGN, USP45, FAM227B, EIF2B3, RDM1, PPP4R1L, PLRG1, COA1, DHX32, DUSP6, CLDN12, CCDC146, ACSBG2, PSPH, TMEM68, LSMEM2, SEC11A, SRP72,
SNORD96A, DDX39B, CUTA, STMP1, PIGB, BEND3, PPP2R1B, NSMCE4A, NAF1, LYN, GSTP1, LOC100506302, RPL23, GPR35, KLB, UFD1, PIK3C2A, HBS1L, UBE2D3, ABCC2, RNGTT, MAPK13, GOLGA2P7, ARMCX5, PTDSS1,
MAGIX, OSER1, INE2, HIGD1B, C8orf76, ZNF836, RPL34, MRPS23, ZNF774, C9orf43, PAK1IP1, LOC642423, CPSF2, DHDH, FAM8A1, ATP6V1G2-DDX39B, FAT1, MAT2B, EIF2S2, PIH1D2, TEX22, TNS4, TEX10, C17orf75, UTP3,
EYA3, RNF157, EFCAB7, CCDC122, RPF1, DHRS11, C16orf95, ZNF473, RPS20, PPP1R2, TTLL5, NEK4, INTS8, TMEM231, C8orf33, VTI1A, PSMD6, DCAF1, MTRFR, IRAK1, CDC14B, BNIP1, MRPS18C, DNM2, GORASP1,
BCCIP, C19orf25, ERMARD, FAHD2CP, YARS1, ZNF792, MRPL15, HNRNPH2, PRELID3B, FAU, NDC1, SLC17A5, CDIN1, ZNF552, AGO2, UQCR10, KLHL25, HKDC1, PTGES3, PPFIBP2, GK5, MMAA, PABIR3, THG1L, PLAA,
CYB5R4, CDC26, EMD, ALG6, CORT, ST7, ELL3, ATR, TRUB1

Low expression (512):
ZBED8L, KREMEN2, INPPL1, MIR1229, PPP1R3F, LOC374443, FSCN2, STIM1, EXOC3L1, FNBP1, LOC100505991, MTRNR2L8, MT-ND4L, DRC2, ABCA17P, SCNN1D, KCTD21-AS1, LOC100506379, SNRNP27, ST3GAL4, IFT46, TMCO6, DCTN1, GRK3, IK,
MT-CO1, HARS1, MT-ND5, LOC100506990, DEGS1, MAP4K1, RCOR3, MGAT2, CREB3L2, LOC100147773, MIR4315-2, CMYA5, RNF187, ANKHD1, LITAF, DUSP5, ANKHD1-EIF4EBP3, KATNAL1, KIAA1614, VEGFB, EBLN2, LOC100506476, ODAD3, SMG1P5, SNORA71B,
LOC440028, TCEA2, SMG1P1, LINC00471, MIR4258, DND1, ZBTB47, KCTD21, ZNF709, LRP4-AS1, CEP68, EIF5B, DNAJC6, RIMS3, CELF6, KLHDC8B, GPR146, ARAP1, UBE2Q2, FZD4, MUSTN1, TBC1D9, MIR4687, PPP3CA, TM4SF19,
NOTCH2, LOC100653137, LHX4, TRIM17, MIR4691, SLC23A2, USP35, KIF17, HMGN3, PAIP2B, MT-ND6, CCDC136, KCNK7, MATN1, TBC1D10B, WDR55, WNK1, EXO5, DLG2, MIR1914, DYRK3, HMGN3-AS1, SPTBN4, UNKL, ECH1,
OGFRL1, MIR1254-1, PRPF40B, KLHL42, ZNF254, PIANP, SYNE3, RETREG2, TNXB, HARS2, COL7A1, LOC100287290, EIF4E3, MT-TL1, MIR4263, PAM, LOC100507437, WDR26, PLA2G15, ZNF319, TMCC2, PJA2, SUPT7L, LINC01134, STAB2,
TCEAL1, FUS, CLCN7, ATP6V1D, SNN, LOC100505716, SLC25A34, ZNF461, GRIP1, ZNF808, LRRC8C, CLEC2D, GPR176, NAGK, FMNL3, TXNDC9, DNAAF8, ZMAT2, CREBZF, TMEM65, GLS, FLYWCH2, FLYWCH1, LINC02693, LMAN2L,
EIF2B4, SNX29, LAT, LOC642852, PCSK4, ZNF638-IT1, ZNF638, SPNS1, SSC5D, CILP2, CASTOR1, FGFR1, TFEB, SNORD83A, NEURL1B, UST, LOC100134822, GAMT, ARHGAP30, ELOVL5, CHD9, NAV1, ATP2B4, MYO5A, LOC692247, MEI1,
ZNF83, RNF40, DENND5A, TMX4, LOC100506870, LMNTD2, TUT4, COL16A1, GATA2, ATXN10, LOC100268168, ZNF329, C20orf204, C16orf86, ERO1B, COMMD7, MFAP4, MIR3610, FRMD6-AS1, SNORD43, ZNF177, DMXL1, PALLD, DIAPH1, SLC25A12,
ABL2, NIN, RNF224, B4GALT6, ANKRD44, SUN2, FCHSD2, AAMP, SS18, MATN1-AS1, LOC100128908, GHRL, KATNAL2, TRIM44, FER, CDH23, MT-TD, SLCO3A1, DLX2, PRCP, ARHGAP23, ZNF850, BRD8, SLC35A4, IQSEC1,
PLEKHG4B, ARID1A, STX5, BRSK1, MIR548AA1, IL23A, PPP3CA-DT, CYFIP2, PCLO, SRRM3, GHRLOS, TMEM170B, CYB5R1, SRGAP2, TOM1, SNX10, NDUFA2, LINC00926, SLC22A4, NUMBL, ALMS1P1, GDF9, ZNF134, ZNF595, TSR3,
FBXO44, NYAP1, ZNF768, DUOX1, KCNMB4, FAM184B, IER5, HDAC10, PKD1, TBC1D1, DHRS7, ETV3L, AGAP5, MACROH2A1, CENPT, MT-TS1, TOGARAM2, LOC100505951, GPR137, GLUL, CEP19, TWSG1, RAB31, ATP10D, AK4,
TOR1AIP1, SMG1, BNIP3L, ADGRB2, SPRED3, APBB3, FBXL17, TUT1, CHST14, LINC02878, AKAP7, PLEKHA2, ZNF888, LINC01023, NXPE3, PCNX4, FAM193A, LDLRAD3, ARHGEF17, SAP130, MAPK7, KRABD2, FN3KRP, ADA, PPP1R18,
ZNF320, PRDX5, MT-TT, DZIP1L, MDGA1, CCDC81, TENT4A, GNB5, ABCA12, BCKDK, CLK1, KCTD2, RASA3, TPST2, ST3GAL3, RELT, TMEM9, RUSF1, TBC1D10C, DCBLD2, PHF21A, MARK4, PDCD4-AS1, LZTS2, MIR4517,
PDLIM7, CSNK1D, CERCAM, ZC3H12C, TPP1, SHISA4, GPHN, RAB2B, EML3, XPR1, LOC100130157, C1QL1, COL4A4, ARMC5, RHOBTB2, ADHFE1, SEMA4F, TSC2, COPS8, EIF2S1, MT-CO2, NUAK2, XRCC1, ZNF506, ZNF732,
TIFA, SYNE1, BRD9, KTN1, SLC39A8, SLC27A1, RASGRP3, GBA1LP, GDPD5, LOC100507419, MTRNR2L1, C1QTNF6, ILK, LOC654841, SPSB3, MRPL55, TCEAL4, DSTYK, ADCY3, HDAC11, EML6, SPDYE1, SERTAD2, IPO9, ZNF614,
RNR2, TMOD2, RAPGEF4, DNAJC18, CHST11, ADORA2A, GRIK5, SGSM2, GPS2, SRA1, AUP1, SNORD63, PNPLA3, MAPK11, LMF2, BAIAP3, TSNAX-DISC1, VASN, IWS1, BAIAP2-DT, GALT, MAPKAPK2, RTN4, CCDC127, GSDME,
SLC2A4RG, SP3, FAM228B, CARMIL2, ODR4, GDAP1, PJVK, SLC4A1AP, LRP12, ARHGEF25, RIC8A, TMEM45A, NEURL2, PFDN1, HTRA2, DNM3, ZC3H7A, ANKRD50, PRMT7, CPQ, AMZ1, PSEN2, PKMYT1, TOR1AIP2, CHFR,
CD2BP2, CHAD, DENND4B, MYEF2, LOC100507033, GLIPR2, BLCAP, TRMT5, FADS3, COLGALT2, ZDHHC17, GM2A, STON1-GTF2A1L, CPNE7, TSSC4, SDHA, ORAI2, KCNQ1OT1, TIMP2, MYH10, CRELD2, ZNF672, GNPTG, FAM234B, TACC3,
SLC38A10, ZNF578, MEGF8, NR2C2, COX20, DISC1, TBC1D10A, AIG1, ANXA6, FLII, DLG5-AS1, TMEM266, SWAP70, CPNE2, HYI, COL11A2, SIRT3, ACTA2, PON2, MT-TE, HMGN2P46, SORL1, CYP2D7, PRICKLE2, CRLF1,
LOC100293044, PYCR2, ATP6V0C, ANKRD33B, SNORD44, RRAGD, ATP1A1-AS1, LOC100507487, ZNF385A, ERLEC1, ZDHHC2, SNTA1, ZNF384, ATRAID, MAP4K4, LOC100507156, SIN3B, WDR70, MRTFA, GPSM1, MED13L, MT-TA, CHIC1, RSF1, FUBP1,
GNG4, SMIM45, KAT2B, TNK2, RGL1, TAOK2, SHF, PAOX, FGD5, NEURL4, SLC46A3
